# establishment of protein localization to endoplasmic reticulum membrane

Organism: Caenorhabditis elegans
Source: Gene Ontology annotations
Aspect: biological process
Evidence codes: IBA biological aspect of ancestor

The directed movement of a protein to a specific location in the endoplasmic reticulum membrane.

Genes annotated directly (1):
- rbg-2 (Rab3 GTPase-activating protein regulatory subunit): involved in, IBA

Identifier: GO:0097051
Synonyms: establishment of protein localisation in endoplasmic reticulum membrane; establishment of protein localization in endoplasmic reticulum membrane
Parent terms: is a establishment of protein localization to endoplasmic reticulum; is a establishment of protein localization to membrane
